endothelial to hematopoietic transition (GO:0098508)
Danio rerio, FishEnrichr library GO Biological Process GeneRIF Predicted zscore

Set type: genes predicted for the term from their co-expression with genes already linked to it

Genes (88):
- ltbp3 (latent transforming growth factor beta binding protein 3)
- sdc4 (syndecan 4)
- entpd1 (ectonucleoside triphosphate diphosphohydrolase 1)
- fzd2 (frizzled class receptor 2)
- foxo1a (forkhead box O1 a)
- cyp26b1 (cytochrome P450 family 26 subfamily B member 1)
- aqp3a (aquaporin 3a)
- sparc (secreted protein, acidic, cysteine-rich (osteonectin))
- dysf (dysferlin, limb girdle muscular dystrophy 2B (autosomal recessive))
- ahr2 (aryl hydrocarbon receptor 2)
- piezo1 (piezo type mechanosensitive ion channel component 1 (Er blood group))
- macf1a (microtubule actin crosslinking factor 1a)
- dusp6 (dual specificity phosphatase 6)
- msna (moesin a)
- krt8 (keratin 8)
- notch1b (notch receptor 1b)
- vclb (vinculin b)
- plod1a (procollagen-lysine, 2-oxoglutarate 5-dioxygenase 1a)
- myh11a (myosin, heavy chain 11a, smooth muscle)
- pdgfrb (platelet-derived growth factor receptor, beta polypeptide)
- runx1 (RUNX family transcription factor 1)
- kdr (kinase insert domain receptor (a type III receptor tyrosine kinase))
- jag1b (jagged canonical Notch ligand 1b)
- creb3l2 (cAMP responsive element binding protein 3 like 2)
- kank3 (KN motif and ankyrin repeat domains 3)
- cd2ap (CD2 associated protein)
- fosl2 (FOS like 2, AP-1 transcription factor subunit)
- klf4 (KLF transcription factor 4)
- socs3a (suppressor of cytokine signaling 3a)
- rhoua (ras homolog family member Ua)
- il4r.1 (interleukin 4 receptor, tandem duplicate 1)
- adgra2 (adhesion G protein-coupled receptor A2)
- inhbaa (inhibin subunit beta Aa)
- serpine1 (serpin peptidase inhibitor, clade E (nexin, plasminogen activator inhibitor type 1), member 1)
- lum (lumican)
- clu (clusterin)
- angptl1a (angiopoietin like 1a)
- tgfb1a (transforming growth factor, beta 1a)
- tlr5b (toll-like receptor 5b)
- mmp14b (matrix metallopeptidase 14b (membrane-inserted))
- gna12a (G protein subunit alpha 12a)
- kitlga (kit ligand a)
- igf2b (insulin like growth factor 2b)
- jupa (junction plakoglobin a)
- myo1ea (myosin IEa)
- pkd2 (polycystic kidney disease 2)
- heg1 (heart development protein with EGF like domains 1)
- ctsk (cathepsin K)
- ptgs2a (prostaglandin-endoperoxide synthase 2a)
- wt1b (WT1 transcription factor b)
- dpt (dermatopontin)
- mmp14a (matrix metallopeptidase 14a (membrane-inserted))
- mmp2 (matrix metallopeptidase 2)
- loxl3b (lysyl oxidase like 3b)
- fn1a (fibronectin 1a)
- il6st (interleukin 6 cytokine family signal transduce)
- rnf213a (ring finger protein 213a)
- enpp2 (ectonucleotide pyrophosphatase/phosphodiesterase 2)
- svep1 (sushi, von Willebrand factor type A, EGF and pentraxin domain containing 1)
- fn1b (fibronectin 1b)
- sdc2 (syndecan 2)
- mmp15a (matrix metallopeptidase 15a)
- erbb2 (erb-b2 receptor tyrosine kinase 2)
- trpv4 (transient receptor potential cation channel, subfamily V, member 4)
- pdgfra (platelet-derived growth factor receptor, alpha polypeptide)
- myo1cb (myosin Ic, paralog b)
- col12a1b (collagen, type XII, alpha 1b)
- vgll4b (vestigial-like family member 4b)
- tnfrsf1a (tumor necrosis factor receptor superfamily, member 1a)
- jdp2b (Jun dimerization protein 2b)
- aldh1a2 (aldehyde dehydrogenase 1 family, member A2)
- acvrl1 (activin A receptor like type 1)
- hspg2 (heparan sulfate proteoglycan 2)
- tgfb3 (transforming growth factor, beta 3)
- cavin1b (caveolae associated protein 1b)
- col1a1b (collagen, type I, alpha 1b)
- flna (filamin A, alpha (actin binding protein 280))
- itgb1a (integrin subunit beta 1a)
- ccdc80 (coiled-coil domain containing 80)
- egfra (epidermal growth factor receptor a (erythroblastic leukemia viral (v-erb-b) oncogene homolog, avian))
- mmp13a.1 (matrix metallopeptidase 13a, tandem duplicate 1)
- col12a1a (collagen, type XII, alpha 1a)
- col1a1a (collagen, type I, alpha 1a)
- quob (quattro b)
- klf6a (KLF transcription factor 6a)
- cav1 (caveolin 1)
- eng (endoglin)
- cxcl18b (chemokine (C-X-C motif) ligand 18b)
